Compound: Kinome_504
Species: Homo sapiens
Database: DSigDB
Evidence: kinase inhibitor profiling, Roche panel

Targets (10):
- BLK (BLK proto-oncogene, Src family tyrosine kinase): Ki 12.5893 nM
- LCK (LCK proto-oncogene, Src family tyrosine kinase): Ki 3.16228 nM
- CSF1R (colony stimulating factor 1 receptor): Ki 3.16228 nM
- FLT1 (fms related receptor tyrosine kinase 1): Ki 0.501187 nM
- AURKA (aurora kinase A): Ki 1.99526 nM
- NTRK3 (neurotrophic receptor tyrosine kinase 3): Ki 3.98107 nM
- LYN (LYN proto-oncogene, Src family tyrosine kinase): Ki 10.0 nM
- KDR (kinase insert domain receptor): Ki 5.01187 nM
- ABL1 (ABL proto-oncogene 1, non-receptor tyrosine kinase): Ki 0.794328 nM
- MET (MET proto-oncogene, receptor tyrosine kinase): Ki 12.5893 nM
